positive regulation of apoptotic process involved in morphogenesis (GO:1902339)
Rattus norvegicus, miEAA, GO Annotations indirect mature

microRNAs (3):
- rno-miR-29a-3p
- rno-miR-34a-3p
- rno-miR-34a-5p
